Organism: Homo sapiens
Source: Enrichr library Rummagene transcription factors
Set type: gene sets mined from supplementary tables of open-access papers
Resource: https://rummagene.com/

Genes (1735):
ABCA1, ABCA6, ABCA7, ABCC5, ABCF1, ABHD10, ABHD3, ABHD4, ABHD5, ABR, ABTB1, ACAP2, ACAT2, ACOD1, ACOT9, ACSL1, ACSL5, ACSS2, ADA, ADAM15, ADAM17, ADAMDEC1, ADAMTSL1, ADAP2, ADAR,
ADCY10, ADCY4, ADCY7, ADGRE1, ADM, ADNP2, ADORA2A, ADPRH, ADRB2, ADTRP, AEN, AGO3, AGO4, AHCTF1, AHR, AK2, AKAP10, AKTIP, ALCAM, ALDH3A2, ALDH3B1, ALG13, ALG3, ALOX5AP, AMPD3,
ANAPC13, ANG, ANGEL1, ANKFY1, ANKRD13D, ANKRD22, ANKRD33, ANKRD37, ANKRD50, ANKS1A, ANXA11, ANXA2, ANXA2P2, ANXA5, APAF1, APOBEC3B, APOBEC3D, APOBEC3F, APOBEC3G, APOBEC3H, APOL1, APOL2, APOL3, APOL4, APOL6,
APOO, APPL2, AQP9, ARAP2, ARAP3, ARF4, ARFGAP3, ARHGAP1, ARHGAP12, ARHGAP19, ARHGAP25, ARHGAP27, ARHGAP30, ARHGAP31, ARHGAP9, ARID3B, ARID4A, ARID5A, ARID5B, ARL5B, ARMC7, ARRDC4, ARSB, ASAP2, ASB1,
ASF1B, ASGR1, ASGR2, ASRGL1, ATF3, ATF5, ATG16L2, ATG7, ATG9A, ATOSB, ATP11C, ATP13A3, ATP2B1, ATP5F1D, ATP5MC1, ATP6V0A2, ATP6V1B2, ATP6V1C1, ATRN, AVIL, AVPI1, AZI2, AZIN1, B3GNT2, B3GNT8,
B4GALT4, B4GALT5, BANF1, BATF, BATF2, BATF3, BAZ1A, BCKDHA, BCKDK, BCL2A1, BCL3, BICD2, BID, BIN2, BIRC2, BIRC3, BLVRA, BMAL1, BMF, BORCS6, BRAT1, BRCC3, BRD3, BRD8, BRI3,
BRI3BP, BRICD5, BRPF3, BRWD1, BST2, BTG2, BTG3, BTLA, BZW1, C1GALT1, C1QTNF1, C1RL, C2CD4B, C3AR1, C5AR2, CA4, CACNA2D3, CACNA2D4, CALHM2, CAMK1, CAMK2G, CAPN12, CARD9, CASP1, CASP4,
CASP5, CASP7, CASP8, CASZ1, CATSPER1, CBL, CBLN3, CBX3, CBY1, CCDC112, CCL15, CCL18, CCL19, CCL2, CCL20, CCL23, CCL3, CCL3L1, CCL3L3, CCL4, CCL4L1, CCL4L2, CCL7, CCL8, CCM2,
CCM2L, CCNE2, CCNG2, CCNJL, CCNL1, CCNY, CCNYL1, CCNYL2, CCNYL3, CCR2, CCR3, CCR7, CCRL2, CD163, CD1D, CD248, CD274, CD300A, CD300LB, CD300LF, CD302, CD33, CD36, CD38, CD40,
CD40LG, CD44, CD48, CD53, CD59, CD69, CD80, CD82, CD83, CD86, CD93, CD99L2, CDA, CDAN1, CDC123, CDC40, CDC42, CDC42EP2, CDC42EP4, CDC42EP5, CDIPT, CDK19, CDK5, CDK5R1, CDKN1A,
CDKN1B, CDKN1C, CDKN2C, CEACAM1, CEACAM5, CEACAM6, CEACAM7, CEBPA, CEBPE, CELF1, CELF2, CEP19, CEP63, CES1, CES1P1, CFAP58, CFB, CFLAR, CGAS, CH25H, CHD2, CHMP1B, CHMP4B, CHMP4BP1, CHMP5,
CHN2, CHST12, CHST13, CHSY1, CHURC1-FNTB, CIDEB, CISH, CKAP4, CKLF, CLCC1, CLEC10A, CLEC12A, CLEC4A, CLEC4D, CLEC4E, CLEC5A, CLEC6A, CLEC7A, CLIC4, CLN8, CLPP, CLPX, CMPK2, CMTM2, CMTM4,
CMTR1, CNOT4, CNOT9, CNPY3, COLGALT1, COMMD9, COP1, COQ8A, COQ8B, CORO1B, CORO1C, COX14, COX17, CPEB3, CPED1, CPNE2, CREB5, CRISPLD2, CRLF3, CRTAP, CRYL1, CSF1R, CSF3, CSRNP1, CSTF3,
CTAGE1, CTAGE15, CTAGE4, CTAGE6, CTAGE8, CTAGE9, CTDSP2, CTNNBIP1, CTSK, CUEDC1, CUL4A, CXCL1, CXCL10, CXCL2, CXCL3, CXCL5, CXCL6, CXCL9, CXCR2, CYB561D1, CYB561D2, CYB5A, CYB5R2, CYBRD1, CYLD,
CYP1B1, CYP2J2, CYP2S1, CYP3A5, CYP4B1, CYP4F3, CYRIA, CYTH4, DAPK1, DAPP1, DBP, DCAF11, DCP1A, DCUN1D3, DDIT4, DDX21, DDX3X, DDX60, DEF6, DEF8, DEFB1, DENND10, DENND10P1, DENND1A, DENND3,
DENND4A, DENND5A, DESI1, DGCR2, DGLUCY, DHRS3, DHRS9, DHX34, DHX58, DLD, DLEC1, DLL1, DMXL2, DNAAF1, DNAJA1, DNAJB11, DNAJB4, DNAJB9, DNAJC3, DNASE1L1, DNASE2, DOK2, DOK3, DPEP2, DPEP3,
DPF2, DPH3, DPH3P1, DPYSL2, DRAM1, DSE, DSTYK, DTX3L, DUS2, DUSP16, DUSP18, DUSP2, DUSP23, DUSP3, DUSP5, DVL1, DVL1P1, DYNLT3, EAF1, EBI3, ECE1, ECHDC3, EDN1, EEF1AKMT3, EEIG2,
EGLN1, EGR1, EGR2, EGR3, EHD1, EHD4, EIF1, EIF1B, EIF2AK2, EIF5A, EIF5AL1, ELF2, ELK1, ELL2, ELMOD3, ELOVL7, EMILIN2, ENC1, ENDOD1, ENG, ENKD1, ENPP2, ENTPD7, EPG5, EPHA1,
EPM2AIP1, EPOP, EPOR, EPS15L1, EPSTI1, ERLIN2, ERP27, ETF1, ETNK1, ETS2, ETV3, EVI2A, EVI2B, EXOSC4, EXOSC9, EXT1, EXTL3, EZH2, F2RL1, F3, FADD, FADS1, FAM107B, FAM117B, FAM13A,
FAM156A, FAM156B, FAM170B, FAM174A, FAM177A1, FAM217B, FAM241A, FAM24A, FAM24B, FAM32A, FAM43A, FAM53C, FAM89A, FAR1, FAS, FASLG, FBP1, FBRS, FBXL16, FBXL5, FBXO33, FBXO6, FCHO1, FCHO2, FCRL3,
FCRL5, FCRL6, FCRLB, FES, FEZ1, FFAR2, FFAR3, FGD4, FGF9, FHIP1B, FHIP2A, FHOD1, FKBP2, FLOT1, FMNL3, FMO5, FNDC3B, FNIP1, FNIP2, FNTB, FOLR2, FOLR3, FPR1, FRAT1, FRAT2,
FRMD8, FRMD8P1, FRRS1, FRS3, FSCN1, FTH1, FUCA1, FUT4, FUT7, FXYD6, FXYD6P3, FYTTD1, FZD2, G0S2, GAB3, GABARAPL2, GABPB2, GADD45B, GALK1, GASK1B, GATD3, GBA1, GBP1, GBP2, GBP3,
GBP5, GCH1, GCSAM, GDE1, GDPD3, GFPT1, GHRL, GIN1, GIT2, GJB2, GLB1, GLCE, GLE1, GLMP, GMPPB, GNA15, GNG2, GPATCH2L, GPBAR1, GPBP1, GPC4, GPD2, GPR108, GPR132, GPR137B,
GPR141, GPR155, GPR162, GPR180, GPR34, GPR42, GPR65, GPR84, GPSM2, GRAMD1A, GRAMD2B, GRAMD4, GRINA, GRK2, GRWD1, GSDME, GTF2B, GTPBP4, GYG1, H2AC18, H2AC19, H2AC20, H2AC21, H2AC4, H2AC8,
HAL, HAMP, HAND1, HAPLN3, HAPSTR1, HAUS8, HCAR2, HCAR3, HCK, HCN4, HDGF, HDHD5, HEATR5A, HECW2, HEG1, HELB, HELZ2, HEMK1, HERC6, HESX1, HEY1, HHEX, HIF1A, HILPDA, HIVEP1,
HIVEP2, HK1, HLA-DRA, HMGB2, HMGCS1, HMOX1, HNMT, HNRNPA3, HNRNPC, HNRNPCL1, HNRNPCL2, HNRNPCL4, HNRNPH2, HOMER3, HPS3, HPS5, HRH1, HS1BP3, HSCB, HSH2D, HSPA13, HSPBAP1, HVCN1, HYOU1, ICAM1,
ICOS, ID2, ID3, IDH1, IDO1, IDO2, IER3, IER5, IFFO1, IFI27, IFI27L1, IFI27L2, IFI35, IFI44, IFI44L, IFIH1, IFIT1, IFIT1B, IFIT2, IFIT3, IFITM2, IFITM3, IFNAR2, IFNB1, IFNG,
IFNGR1, IFNGR2, IFRD1, IFRD2, IGF2R, IGFBPL1, IGSF6, IKBIP, IKBKE, IL10RA, IL10RB, IL12B, IL15, IL15RA, IL1A, IL1B, IL1R2, IL1RN, IL23A, IL27, IL2RA, IL2RG, IL36G, IL4I1, IL6,
IL6R, IL6ST, IMPA2, ING1, ING4, INKA1, INKA2, INSIG1, IRAG1, IRAG2, IRAK2, IRAK3, IRF1, IRF4, IRF7, IRF8, IRF9, ISG15, ISG20, ITGA5, ITGB8, ITPK1, IVNS1ABP, JAML, JDP2,
JKAMP, JMJD1C, JPH2, JPT1, JUN, JUNB, JUP, KANK1, KAT8, KATNB1, KATNBL1, KBTBD11, KBTBD7, KCNJ2, KCNK3, KCNK6, KCNN4, KCTD2, KCTD3, KCTD6, KDM3A, KDM5B, KDM6B, KIAA0232, KIAA0513,
KIAA0930, KIAA2013, KIF27, KIF3B, KIT, KLF10, KLF13, KLF3, KLF4, KLF5, KLHDC8B, KLHL2, KLHL21, KLHL24, KLHL8, KMO, KMT5B, KRT73, KYAT3, KYNU, LACC1, LACTB, LAD1, LAG3, LAIR1,
LAIR2, LAMB3, LAMP3, LAMP5, LAP3, LAT2, LBR, LCOR, LCP1, LCP2, LDHA, LDLR, LDLRAP1, LGALS3, LGMN, LHFPL2, LILRA1, LILRA2, LILRA3, LILRA4, LILRA5, LILRA6, LILRB1, LILRB2, LILRB5,
LIMK2, LIMS1, LIN7A, LMNB1, LMNB2, LONRF1, LPAR2, LPL, LRATD2, LRCH4, LRP3, LRRC25, LRRC32, LRRC8A, LRRFIP2, LRRN3, LSS, LTA, LTB4R, LTBR, LY6E, LY9, LYSET, LYSMD2, MACROH2A1,
MACROH2A2, MAD2L1BP, MAD2L2, MAF, MAFB, MAFF, MAN2A2, MANBA, MANF, MANSC1, MAP1B, MAP1LC3A, MAP3K1, MAP3K3, MAP3K6, MAP3K8, MAP6D1, MAP7D1, MAPK1, MAPK3, MAPK6, MAPKAPK2, MAPKAPK3, MARCKS, MAST3,
MASTL, MAU2, MB21D2, MBOAT2, MBP, MCL1, MCOLN2, MCTP1, MDM2, MEF2C, MEF2D, METTL1, MFSD2A, MGAT1, MGAT2, MGME1, MGST1, MGST2, MIA2, MIA3, MICA, MICB, MIDEAS, MIS18BP1, MKLN1,
MLH1, MMAA, MMP25, MN1, MNDA, MNT, MOB3C, MORF4L2, MOSPD2, MOV10, MPPE1, MPZL1, MPZL2, MRFAP1, MRFAP1L1, MRPL14, MRPL17, MRPS26, MS4A6A, MS4A6E, MS4A7, MSC, MSL1, MSL3, MT1X,
MT2A, MTARC1, MTF1, MTHFD2, MTMR10, MX1, MX2, MXD4, MYD88, MYDGF, MYNN, MYO1F, MYO1G, MYOF, N4BP1, NAB1, NABP1, NACC2, NAMPT, NBN, NCAPD2, NCAPH2, NCF1, NCF1B, NCF1C,
NCKAP1L, NCLN, NCOA7, NDEL1, NDST1, NDUFAF6, NDUFV2, NECAP1, NECTIN2, NELFB, NEMP1, NEU4, NEURL3, NEXN, NFAT5, NFE2, NFE2L2, NFE2L3, NFIC, NFIL3, NFKB1, NFKB2, NFKBIA, NFKBIB, NFKBID,
NFKBIE, NFKBIZ, NFXL1, NFYA, NHERF1, NHS, NHSL2, NIBAN1, NINJ1, NKIRAS1, NLRC4, NLRP1, NLRP12, NLRP3, NLRX1, NMI, NOCT, NOL12, NOLC1, NOP16, NOTCH1, NPL, NPRL2, NPY5R, NR1H3,
NR4A3, NRAS, NRIP3, NRROS, NSFL1C, NSUN5, NSUN5P2, NSUN6, NSUN7, NT5C3A, NTHL1, NUAK2, NUDT16, NUDT16L1, NUDT7, NUMB, NUP214, NUP62, NUP98, NXT1, OAS1, OAS2, OAS3, OASL, OCEL1,
OGG1, OLFM1, OLIG2, OLR1, OPRL1, OPTN, OR2AG1, OR2AG2, ORM1, ORM2, OSBPL11, OSBPL2, OSGEPL1, OSM, OTULINL, OXSR1, P2RX1, P2RX4, P2RX7, P2RY13, PADI4, PAFAH2, PAG1, PAGR1, PAK1,
PAK2, PALLD, PALM2AKAP2, PANK4, PANX1, PANX2, PAQR4, PAQR7, PARD6A, PARP10, PARP12, PARP14, PARP9, PATL1, PCED1B, PCGF1, PCID2, PDE4B, PDGFRL, PDK4, PDLIM5, PDSS1, PDXP, PDZD8, PEA15,
PECAM1, PELI1, PELI2, PFKFB3, PFKFB4, PGLS, PGM2, PGM3, PGS1, PHACTR1, PHAF1, PHC2, PHF11, PHF20L1, PHKG2, PHLDA1, PI4K2B, PID1, PIGC, PIGS, PIK3AP1, PIK3C2B, PIK3CD, PILRB, PIM1,
PIM2, PIM3, PIP4P2, PISD, PKN2, PLA2G15, PLA2G7, PLAC8, PLAGL2, PLAU, PLAUR, PLCB2, PLEK, PLEKHA4, PLEKHF1, PLEKHF2, PLEKHG3, PLEKHO2, PLGRKT, PLIN4, PLK3, PLOD1, PLP1, PLPP3, PLPPR2,
PLSCR1, PLXNB2, PMAIP1, PML, PMM1, PNMA1, PNO1, PNPLA1, PNPLA8, PNPT1, PNRC1, POLR1F, POLR3K, PPIF, PPM1B, PPM1F, PPM1K, PPM1M, PPP1R10, PPP1R14B, PPP1R15A, PPP1R15B, PPP1R17, PPP1R3B, PPP1R3D,
PPP2R3A, PPP2R5A, PPP4R1, PPP4R2, PPRC1, PRADC1, PRAG1, PRAM1, PRDM1, PRDM8, PREX1, PRKCZ, PROK1, PRR7, PRSS23, PRXL2C, PSEN1, PSEN2, PSG1, PSG3, PSG4, PSG6, PSG7, PSG8, PSG9,
PSMA3, PSMA4, PSMA6, PSME3IP1, PSPC1, PSRC1, PSTPIP1, PSTPIP2, PTAFR, PTGER2, PTGER4, PTGES, PTGR3, PTGS2, PTPN1, PTPN2, PTPRJ, PTPRO, PTTG1IP, PTX3, PUS3, PXMP4, PXN, PYCARD, PYGL,
PYHIN1, PYROXD2, QKI, QTGAL, RAB11FIP1, RAB11FIP4, RAB13, RAB20, RAB21, RAB32, RAB33A, RAB37, RAB40C, RAB5A, RAB8B, RAF1, RALGDS, RAP1GAP2, RAP2C, RAPGEF2, RARA, RASGEF1B, RASGRP3, RASSF1, RASSF10,
RASSF7, RBBP6, RBM11, RBM43, RBM4B, RBM7, RBP7, RCAN1, RCBTB2, RCN3, RDH13, REC8, RECQL4, REEP5, REL, RELA, RELB, RELL1, REM2, RERE, RFLNB, RFPL1, RFPL2, RFPL3, RFPL4A,
RFPL4AL1, RGCC, RGL1, RGS1, RGS12, RGS14, RGS19, RGS2, RHOB, RHOH, RHOT1, RHOU, RIF1, RIGI, RILPL2, RIN2, RIPK2, RMI1, RNASE4, RNASE6, RNF113A, RNF115, RNF135, RNF144B, RNF166,
RNF168, RNF19B, RNF213, RNF44, RNPEP, RPF2, RPS19BP1, RPS6KA1, RPS6KA4, RPS6KA5, RPS6KC1, RPS7, RRAS, RREB1, RRM2B, RRP12, RSAD2, RSBN1L, RSPH3, RTCB, RTN1, RTN2, RTP4, RUBCN, RUMY1,
RUMY2, RUMY3, RUMY4, RUNDC1, RUNX2, RXRA, S100Z, S1PR3, S1PR4, SAMD4A, SAMD9L, SAMSN1, SAP30, SASH1, SAT1, SCARF1, SCIMP, SCN1B, SCRN1, SDC4, SDF2L1, SEC14L1, SEC22B, SEC23B, SEC24A,
SEC61B, SEC61G, SELENOS, SELPLG, SEMA4B, SEMA4D, SERPINA1, SERPINB1, SERPINB2, SERPINB8, SERPINB9, SESTD1, SFPQ, SFRP1, SFT2D1, SFT2D2, SGK1, SGPP2, SH2B1, SH2B2, SH2B3, SH3BP5L, SHMT1, SHPK, SHTN1,
SIAH2, SIGLEC14, SIGLEC5, SIGLEC6, SIN3B, SIRPA, SIRPB1, SIRPG, SIT1, SKIL, SLA, SLAMF1, SLAMF7, SLBP, SLC11A1, SLC11A2, SLC12A9, SLC15A3, SLC16A5, SLC19A1, SLC1A3, SLC22A15, SLC23A1, SLC23A2, SLC24A4,
SLC25A20, SLC25A24, SLC25A25, SLC25A28, SLC25A29, SLC26A6, SLC27A1, SLC29A3, SLC2A6, SLC30A1, SLC30A2, SLC33A2, SLC35A1, SLC35A2, SLC35B2, SLC35F2, SLC35F5, SLC36A1, SLC39A11, SLC39A8, SLC40A1, SLC41A1, SLC43A3, SLC44A1, SLC45A4,
SLC46A2, SLC46A3, SLC6A12, SLC71A1, SLC71A2, SLC7A5, SLC9A1, SLC9A8, SLC9D1, SLCO4A1, SLF2, SLFN5, SLPI, SMAD3, SMARCA5, SMARCD3, SMCO4, SMG7, SMG9, SMPDL3A, SMS, SNAI3, SNAPC2, SNN, SNRPD1,
SNTB2, SNX27, SNX30, SOCS1, SOCS2, SOCS3, SOD2, SON, SOS1, SOWAHC, SP100, SP140, SP140L, SPAG9, SPAST, SPATA7, SPC24, SPCS3, SPEN, SPG21, SPOPL, SPPL2A, SPRYD4, SPSB2, SPTSSA,
SQLE, SQOR, SRC, SRGN, SRI, SRP54, SS18L1, SSB, SSH1, SSH2, SSH3, ST3GAL2, ST6GALNAC2, ST8SIA4, STAMBPL1, STAP1, STARD3NL, STARD8, STAT1, STAT2, STAT4, STAT5A, STEAP4, STK38L, STX11,
STX2, STX6, STX7, SUCNR1, SULF2, SULT1A1, SULT1A2, SULT1A3, SULT1A4, SUOX, SWAP70, SWSAP1, SYK, TAB1, TACC3, TAF13, TAF4B, TAF6L, TAGAP, TALDO1, TANK, TAP1, TAP2, TAPBP, TARBP1,
TBC1D14, TBC1D2, TBC1D24, TBC1D9, TBCC, TBK1, TCEAL8, TCF4, TCF7L2, TCFL5, TDRD7, TENT5A, TEPSIN, TEX264, TFEC, TFG, TFRC, TGFA, TGFBI, TGFBR2, TGIF2, THBS1, THOC5, TICAM1, TICAM2,
TIFA, TIMMDC1, TIMP1, TIMP2, TIPARP, TIPE2, TIPIN, TK2, TKT, TLCD3A, TLNRD1, TLR2, TLR5, TLR6, TM6SF1, TMCC3, TMEM11, TMEM144, TMEM170A, TMEM185B, TMEM204, TMEM237, TMEM250, TMEM39A, TMEM45B,
TMEM64, TMEM79, TMEM80, TMEM88, TMEM91, TMLHE, TMPO, TMUB2, TNF, TNFAIP2, TNFAIP3, TNFAIP6, TNFAIP8, TNFRSF10A, TNFRSF10B, TNFRSF10C, TNFRSF10D, TNFRSF12A, TNFRSF18, TNFRSF4, TNFRSF9, TNFSF10, TNFSF12, TNFSF12-TNFSF13, TNFSF15,
TNFSF18, TNFSF8, TNFSF9, TNIP1, TNIP3, TNNI2, TNS3, TOB1, TOM1, TOP1, TOP3A, TOR1B, TOR4A, TP53BP2, TP53INP2, TPRG1L, TPST1, TRA2B, TRABD, TRAF1, TRAF2, TRAF3, TRAF3IP2, TRAFD1, TRAK1,
TRAM2, TRAPPC14, TREM1, TRIB1, TRIM21, TRIM24, TRIM26, TRIM36, TRIM43, TRIM43B, TRIM49, TRIM49B, TRIM49C, TRIM49D1, TRIM49D2, TRIM51, TRIM51G, TRIM56, TRIM64, TRIM64B, TRIM64C, TRIM77, TRIM8, TRIP10, TRPM6,
TRUB1, TSC22D2, TSC22D3, TSEN34, TSHZ3, TSPAN13, TSPAN4, TST, TTL, TTLL3, TUBA1A, TUBA4A, TUBB6, TUFT1, TUT7, TWF2, TXNRD1, TYMP, UAP1, UBAC1, UBE2E1, UBE2G1, UBE2H, UBE2L6, UBE2R2,
UBFD1, UBL4A, UBN1, UBTD1, UBTD2, UEVLD, UGCG, UGP2, UIMC1, ULK1, UNKL, UPB1, UPP1, URGCP, USP18, USP32, USP41P, USP42, USP46, USP6, UTS2, VAMP1, VAMP2, VAPA, VASP,
VCAN, VILL, VPS26B, VPS50, VSIR, WARS1, WDFY2, WDR1, WDR37, WDR81, WDSUB1, WHAMM, WIPI1, WIPI2, WLS, WNT5B, WSB1, WTAP, XAF1, XBP1, XKR8, XPO6, XXYLT1, YME1L1, YPEL1,
YPEL2, YRDC, ZBP1, ZBTB34, ZBTB43, ZBTB48, ZC3H12A, ZC3H12C, ZC3HAV1, ZCCHC2, ZDHHC1, ZDHHC12, ZDHHC7, ZDHHC9, ZEB2, ZFP36, ZFP36L2, ZFYVE19, ZFYVE21, ZFYVE27, ZHX2, ZHX3, ZKSCAN3, ZKSCAN4, ZMAT5,
ZMYM3, ZMYND15, ZNF106, ZNF18, ZNF182, ZNF217, ZNF24, ZNF296, ZNF318, ZNF319, ZNF322, ZNF341, ZNF362, ZNF384, ZNF385A, ZNF395, ZNF467, ZNF503, ZNF524, ZNF526, ZNF593, ZNF641, ZNF697, ZNF746, ZNF827,
ZNFX1, ZNG1A, ZNG1B, ZNG1C, ZNG1E, ZNG1F, ZSWIM4, ZXDC, ZYG11B, ZYX

Gene set: PMC4026482-pone.0097702.s010.xlsx-LPS 1 8FC 3hour-Symbol IRF6
Study: PMC4026482
